microRNA set: GO0009416 response to light stimulus
Species: Rattus norvegicus
Database: miEAA, miRWalk GO mature

microRNAs (2):
- rno-miR-132-3p
- rno-let-7d-5p
